# optic nerve structural organization

Organism: Homo sapiens
Source: Harmonizome dataset GO Biological Process Annotations 2015
Set type: biological process

The process that contributes to the act of creating the structural organization of the optic nerve. This process pertains to the physical shaping of a rudimentary structure. The sensory optic nerve originates from the bipolar cells of the retina and conducts visual information to the brainstem. The optic nerve exits the back of the eye in the orbit, enters the optic canal, and enters the central nervous system at the optic chiasm (crossing) where the nerve fibers become the optic tract just prior to entering the hindbrain. (Gene Ontology, GO_0021633)

Genes (2):
- PAX2 (paired box 2)
- KCNA2 (potassium voltage-gated channel subfamily A member 2)

Link: http://amigo.geneontology.org/amigo/term/GO:0021633
